PMC4052302 F10
Homo sapiens, Enrichr library PFOCR Pathways 2023

Study: PMC4052302
Set type: genes read from a pathway figure of a published paper
Resource: https://pfocr.wikipathways.org/

Genes (10):
TAB3 IRAK4 TRAF3 IRF3 MYD88 TRAF6 TANK TLR4 TAB2 MAL
